# ZNF236 (zinc finger protein 236)

Organism: Homo sapiens
Source: ChEA3 tissue library, ovary
Content: genes co-expressed with the factor in samples of this tissue

Co-expressed genes (300):
HERC2, PHF21A, IQSEC2, WDR27, MLLT6, ZNF407, TRMT44, ZNF862, BRD1, MED28P7, BPTF, KRTAP5-11, GPR78, HDAC4, MTND4P14, CLSTN3, RPS11P5, OLFML2B, RP11-723O4.6, VWC2, PLXNB2, AC005534.6, ERICH1, RP11-351I21.6, CDK13,
ZNF592, KRTAP5-1, OSTCP5, MECP2, FARP2, CUL9, TRAPPC12, CTD-2192J16.24, VWF, ADGRA2, TMPPE, MYO9B, HMGB3P4, HNRNPA1P10, EP400, ANKRD11, AC002075.3, OBSCN, STK11, ACOXL, HEPACAM2, CH17-39B16.5, MS4A6E, CABIN1, MRRFP1,
AC005102.1, RP1-217P22.2, IQCF2, OR7E163P, SDK2, RP3-509I19.1, CRYZP2, WDFY3, KMT2A, CTD-3107M8.1, RP11-286B5.1, RP11-618I10.2, SLC47A1P1, RP11-360K13.2, RP11-621H8.2, RP11-728L1.1, OR5P2, AC127070.1, DIS3L2, MARK2P13, PRPF38AP2, PCDHAC2, HMGB1P1, TBC1D3JP, RP11-317B17.4,
AC016561.1, RP11-510I21.1, FNTAP1, NFYAP1, RP11-629O19.1, EIF4A2P1, TNFRSF14, RP11-536P16.5, GGA2, GOLGA2P6, SLC9A8, CCDC88C, SBF1, RP11-254B13.4, UBR4, KMT2D, TMIGD2, MEGF8, RP11-47F1.1, ZFHX2, ZZEF1, CCR2, SLC17A8, RP11-66N5.2, BEAN1,
PRPF40B, RHOQP1, RP3-476K8.4, USP34, SPATA13, FCGBP, RP3-407E4.4, ESRRAP1, ADH5P2, RP11-274B21.2, ARHGEF11, SCN3A, RP11-598D12.1, AMBRA1, CHD7, UTRN, TEX13A, SGSM3, CROCC, MXD4, RP11-214K3.5, LA16C-431H6.6, PEX5, TRIM31, ARID1A,
AC011330.5, TRANK1, MYO5A, NRBF2P4, EIF3FP1, RP11-792A8.1, CDC42BPB, TOP3B, ERCC6, LDLRAP1, HECTD4, IAPP, RP3-406A7.5, WASH6P, CBX7, MGAT3, ZG16, CELSR1, SRCAP, RP11-337A23.5, MARF1, EEF1DP7, IGHV3-35, RP13-36G14.3, PACS2,
CTD-2349P21.1, DIP2A, LUZP2, TCEA1P4, RP11-101O6.2, RP11-583F2.1, METTL3, CCL17, MYO15B, STKLD1, RP11-589F4.2, RP11-1134I14.2, GARRE1, LRP1, CD8B, CICP14, CTD-2583A14.10, THSD7A, MYRF, HNRNPUP1, TLN1, OSTCP6, UBAP2L, ARHGEF34P, PRR14L,
ADAM8, PCNX3, AGAP1, AC092641.2, SLC52A1, HTT, AC006033.22, RABEP2, SEPTIN7P9, PFN1P8, RAI1, TRERF1, FAM53B, RAB40AL, SCRN2, TBC1D16, MAMDC4, SPDYE16, CD300LD, PLXNA1, RP11-795F19.5, GGT2P, LEMD2, CLK2P1, RP11-1379J22.7,
UBE2O, MROH1, CTD-2522E6.4, B4GALT7, RP11-123K3.4, MUC2, ENPP7P8, EVC, ADCY7, RASAL1, CTD-2228K2.1, RUNX1, TMC5, SZT2, PMS2P11, MAU2, GABRE, COL28A1, ALS2CL, TBCAP1, TMX2-CTNND1, TNK2, PRDM15, ACRV1, TNFRSF25,
CACNA1F, TSPAN9, PPL, LRP8, PLD4, DNHD1, RP11-368M16.6, PRSS22, ABCA2, CUL7, CSPG4P11, MAP7, ZNF710, GRID1, GPAA1P1, KRTAP5-2, PCDHA12, PER3, CLEC17A, RUNDC3B, RP5-877J2.1, KCNT1, RNF222, ZFP92, SNED1,
TANC1, DPY19L1P1, NOTCH1, ZNF316, KCTD18, SV2B, HRC, BRD4, DEPDC5, DOCK9, SASH3, CDK10, ARHGEF10L, ZNF175, RAC1P1, KATNIP, SPANXN1, PHF2, SCNN1D, KLF13, CARD9, COL6A2, ARHGEF5, EXOC8, UBTF,
AF011889.5, MTCL2, CH507-9B2.1, IL17RE, MSLNL, UNC45A, ITGB4, TNS1, ULK1, RFX7, ANKRD13D, MIB2, ZSCAN25, RPL7P14, HNRNPA1P49, TMC8, FCMR, WDFY4, CABYR, GRID2IP, HERC1, RP11-812E19.9, PITPNM1, SNX19, HNRNPKP5
